# Mast-Cells De Novo Synthesized Mediators via IgE Independent Signaling

Organism: Homo sapiens
Source: Enrichr library Elsevier Pathway Collection
Set type: genes taking part in a curated pathway
Resource: http://www.transgene.ru/disease-pathways/

Genes (90):
- MAPK3 (mitogen-activated protein kinase 3)
- MAP2K6 (mitogen-activated protein kinase kinase 6)
- GRB2 (growth factor receptor bound protein 2)
- MAPK14 (mitogen-activated protein kinase 14)
- NGF (nerve growth factor)
- PTGS1 (prostaglandin-endoperoxide synthase 1)
- TPSAB1 (tryptase alpha/beta 1)
- MAP2K7 (mitogen-activated protein kinase kinase 7)
- IL18 (interleukin 18)
- NTF3 (neurotrophin 3)
- CXCR1 (C-X-C motif chemokine receptor 1)
- IL1A (interleukin 1 alpha)
- NFKBIA (NFKB inhibitor alpha)
- S1PR2 (sphingosine-1-phosphate receptor 2)
- GNAS (GNAS complex locus)
- PDPK1 (3-phosphoinositide dependent protein kinase 1)
- TNF (tumor necrosis factor)
- GNAQ (G protein subunit alpha q)
- NTRK1 (neurotrophic receptor tyrosine kinase 1)
- CD47 (CD47 molecule)
- ADORA2B (adenosine A2b receptor)
- PTGER3 (prostaglandin E receptor 3)
- C3 (complement C3)
- IFNG (interferon gamma)
- VAV1 (vav guanine nucleotide exchange factor 1)
- C3AR1 (complement C3a receptor 1)
- DDC (dopa decarboxylase)
- ADORA3 (adenosine A3 receptor)
- TGFB1 (transforming growth factor beta 1)
- GNA15 (G protein subunit alpha 15)
- IL4 (interleukin 4)
- AKT1 (AKT serine/threonine kinase 1)
- C5 (complement C5)
- CDC42 (cell division cycle 42)
- P2RY12 (purinergic receptor P2Y12)
- CCL4 (C-C motif chemokine ligand 4)
- IL6 (interleukin 6)
- PLAU (plasminogen activator, urokinase)
- MAP3K1 (mitogen-activated protein kinase kinase kinase 1)
- GNAI1 (G protein subunit alpha i1)
- CSF2 (colony stimulating factor 2)
- ITPR1 (inositol 1,4,5-trisphosphate receptor type 1)
- PTGS2 (prostaglandin-endoperoxide synthase 2)
- IL9 (interleukin 9)
- CCL2 (C-C motif chemokine ligand 2)
- HTR1A (5-hydroxytryptamine receptor 1A)
- RAC1 (Rac family small GTPase 1)
- MAPK1 (mitogen-activated protein kinase 1)
- RASGRP4 (RAS guanyl releasing protein 4)
- CYSLTR1 (cysteinyl leukotriene receptor 1)
- ADORA2A (adenosine A2a receptor)
- C5AR1 (complement C5a receptor 1)
- RAF1 (Raf-1 proto-oncogene, serine/threonine kinase)
- PLCG1 (phospholipase C gamma 1)
- P2RY1 (purinergic receptor P2Y1)
- IL13 (interleukin 13)
- CXCL8 (C-X-C motif chemokine ligand 8)
- IL10 (interleukin 10)
- MIF (macrophage migration inhibitory factor)
- P2RY11 (purinergic receptor P2Y11)
- PLCB1 (phospholipase C beta 1)
- SHC1 (SHC adaptor protein 1)
- IL5 (interleukin 5)
- MAP2K1 (mitogen-activated protein kinase kinase 1)
- PTGER4 (prostaglandin E receptor 4)
- MAP2K2 (mitogen-activated protein kinase kinase 2)
- CNR2 (cannabinoid receptor 2)
- GNAI3 (G protein subunit alpha i3)
- PTGER2 (prostaglandin E receptor 2)
- SOS1 (SOS Ras/Rac guanine nucleotide exchange factor 1)
- MAPK8 (mitogen-activated protein kinase 8)
- STAT1 (signal transducer and activator of transcription 1)
- IL3 (interleukin 3)
- PLAUR (plasminogen activator, urokinase receptor)
- IQGAP1 (IQ motif containing GTPase activating protein 1)
- NTRK2 (neurotrophic receptor tyrosine kinase 2)
- SRC (SRC proto-oncogene, non-receptor tyrosine kinase)
- RHOA (ras homolog family member A)
- CCR1 (C-C motif chemokine receptor 1)
- JAK1 (Janus kinase 1)
- HDC (histidine decarboxylase)
- CXCL6 (C-X-C motif chemokine ligand 6)
- GNA14 (G protein subunit alpha 14)
- GNAI2 (G protein subunit alpha i2)
- LPAR5 (lysophosphatidic acid receptor 5)
- CREB1 (cAMP responsive element binding protein 1)
- PRKCE (protein kinase C epsilon)
- IL2 (interleukin 2)
- RASGRF1 (Ras protein specific guanine nucleotide releasing factor 1)
- NTRK3 (neurotrophic receptor tyrosine kinase 3)
